Organism: Xenopus tropicalis
Source: Gene Ontology annotations
Aspect: cellular component
Evidence codes: IBA biological aspect of ancestor

Genes annotated directly (2):
- pms2 (PMS1 homolog 2, mismatch repair system component): part of, IBA
- mlh1 (mutL homolog 1): part of, IBA

GO term: MutLalpha complex
A heterodimer involved in the recognition of base-base and small insertion/deletion mismatches. In human the complex consists of two subunits, MLH1 and PMS2.
Identifier: GO:0032389
Synonyms: MLH1/PMS2 complex; MutL-alpha complex
Parent terms: is a mismatch repair complex; is a nuclear protein-containing complex
